Compound: GW805758X
Species: Homo sapiens
Database: Probes & Drugs

Targets (13):
- CCNC (cyclin C): biochemical pActivity 8.96
- CCNK (cyclin K): biochemical pActivity 7.7
- CDK19 (cyclin dependent kinase 19): biochemical pActivity 8.57
- CDK2 (cyclin dependent kinase 2): biochemical pActivity 7.7
- CDK4 (cyclin dependent kinase 4): biochemical pActivity 5.7
- CDK8 (cyclin dependent kinase 8): biochemical pActivity 8.96
- CDK9 (cyclin dependent kinase 9): biochemical pActivity 7.7
- FLT3 (fms related receptor tyrosine kinase 3): inhibitor; biochemical pActivity 5.93
- GSK3A (glycogen synthase kinase 3 alpha): inhibitor; biochemical pActivity 6.05
- GSK3B (glycogen synthase kinase 3 beta): inhibitor; biochemical pActivity 5.83
- MAP2K2 (mitogen-activated protein kinase kinase 2): inhibitor; biochemical pActivity 5.69
- RIOK2 (RIO kinase 2): inhibitor; biochemical pActivity 5.77
- TGFBR2 (transforming growth factor beta receptor 2): inhibitor; biochemical pActivity 5.7
